Organism: Danio rerio
Source: Alliance of Genome Resources curated wild-type expression
Aspect: zebrafish anatomy

Genes expressed here (5):
- atp1a1a.4 (ATPase Na+/K+ transporting subunit alpha 1a, tandem duplicate 4): (Larval:Protruding-mouth, RNA in situ) PMID:18430553
- bmp4 (bone morphogenetic protein 4): (Hatching:Long-pec, RNA in situ) PMID:24067352; (Hatching:Long-pec, RNA in situ) PMID:19132125
- otos (otospiralin): (Larval:Day 5, RNA in situ) PMID:31838648
- otos2 (otospiralin 2): (Larval:Day 5, RNA in situ) PMID:31838648
- tbx1 (T-box transcription factor 1): (Larval:Protruding-mouth, RNA in situ) PMID:16323078

Further genes annotated to more specific terms (36):
fgf24, dre-mir-182, sox10, chsy1, otog, tmc2a, clrn1, ap1b1, atf5b, tmc1, ush1c, zpld1a, scn1bb, bmp2b, gfi1aa, gfi1ab, msx3, ntrk2b, mgat5, vcana, anos1b, setb, eya4, anos1a, fat1a,
vcanb, trpv4, kcng4b, smpx, atp1b2b, agr2, atf5a, myo7aa, slc12a2, seta, aldh1a3

Structure: anterior semicircular canal
One of three fluid-filled semicircular tubes, arranged orthogonally to each other in each ear.  The anterior semicircular canal is associated with the anterior crista. (See Anatomical Atlas entry for semicircular canals by T. Whitfield.)
Identifier: ZFA:0000314
Synonyms: anterior semicircular canals; anterior semicircular duct; rostral vertical semicircular canal
Parent terms: is a semicircular canal
Child terms with annotated genes: anterior crista primordium (16); anterior crista (25); dorsolateral septum (4); pillar of the anterior semicircular canal (2)
